# Choroidal Neovascularization

Organism: Mus musculus
Source: Rat Genome Database disease ontology annotations
Evidence codes: IDA direct assay; IEP expression pattern; IMP mutant phenotype; ISO sequence orthology

A pathological process consisting of the formation of new blood vessels in the CHOROID.

Genes annotated directly (42):
- Adipoq (adiponectin, C1Q and collagen domain containing): ISO PMID:16689928 | treatment, IDA PMID:17466298; ISO PMID:22633972
- Aoc3 (amine oxidase, copper containing 3): ISO PMID:18436961
- Bmp4 (bone morphogenetic protein 4): IDA PMID:22392094; IEP PMID:21411747
- Ccl2 (C-C motif chemokine ligand 2): treatment, IDA PMID:17389519
- Ccr2 (C-C motif chemokine receptor 2): IMP PMID:22205983
- Ccr3 (C-C motif chemokine receptor 3): IMP PMID:19525930
- Cfb (complement factor B): IMP PMID:16849499
- Cfh (complement component factor h): ISO PMID:22536038; ISO PMID:22678500 | treatment, ISO PMID:23258212
- Dll4 (delta like canonical Notch ligand 4): treatment, ISO PMID:21063852
- F7 (coagulation factor VII): IDA PMID:19357351
- Fgf2 (fibroblast growth factor 2): treatment, ISO PMID:10359334
- Flt1 (FMS-like tyrosine kinase 1): treatment, IMP PMID:23977149; ISO PMID:10849558; ISO PMID:23804076
- Gli1 (GLI-Kruppel family member GLI1): treatment, ISO PMID:21063852
- H2-M2 (histocompatibility 2, M region locus 2): susceptibility, ISO PMID:19728932
- H2-Q4 (histocompatibility 2, Q region locus 4): susceptibility, ISO PMID:19728932
- Hc (hemolytic complement): IMP PMID:16849499
- Hgf (hepatocyte growth factor): ISO PMID:19013152
- Hif1a (hypoxia inducible factor 1, alpha subunit): treatment, ISO PMID:21063852
- Htra1 (HtrA serine peptidase 1): ISO PMID:18682806; ISO PMID:21844367
- Icam1 (intercellular adhesion molecule 1): ISO PMID:20497436
- Igf1r (insulin-like growth factor I receptor): treatment, IMP PMID:19032681
- Ikbkb (inhibitor of kappaB kinase beta): treatment, IMP PMID:24489934
- Il10 (interleukin 10): IMP PMID:16903779 | treatment, IMP PMID:22802947
- Il2 (interleukin 2): treatment, ISO PMID:19262441
- Itgav (integrin alpha V): ISO PMID:15287373
- Jam3 (junction adhesion molecule 3): treatment, IMP PMID:22323465
- Kdr (kinase insert domain protein receptor): IMP PMID:22997228 | treatment, IMP PMID:19085383; ISO PMID:12937991; ISO PMID:15249365; 1 more
- Lep (leptin): ISO PMID:25380250
- Loxl1 (lysyl oxidase-like 1): IMP PMID:18296663
- Mmp13 (matrix metallopeptidase 13): IMP PMID:20700625; ISO PMID:20700625
- Mmp2 (matrix metallopeptidase 2): treatment, IDA PMID:21666238; ISO PMID:25314292
- Mmp9 (matrix metallopeptidase 9): IMP PMID:12368198; ISO PMID:17304258 | treatment, ISO PMID:25314292
- Nrl (neural retina leucine zipper gene): ISO from ClinVar PMID:25741868
- Ptch1 (patched 1): ISO PMID:21063852
- Serpinf1 (serine (or cysteine) peptidase inhibitor, clade F, member 1): ISO PMID:15312607; ISO PMID:16490490 | treatment, ISO PMID:11424092; ISO PMID:12037010; ISO PMID:19778186; 1 more
- Sod1 (superoxide dismutase 1, soluble): IMP PMID:16844785
- Stat3 (signal transducer and activator of transcription 3): treatment, IDA PMID:17525280; IDA PMID:23094067
- Tlr2 (toll-like receptor 2): IMP PMID:20393111
- Tymp (thymidine phosphorylase): ISO PMID:12556409
- Tyr (tyrosinase): ISO from ClinVar PMID:11295837
- Vegfa (vascular endothelial growth factor A): IMP PMID:16723717; ISO from CTD PMID:16680105; ISO PMID:19013152 | treatment, ISO PMID:20237252
- Vegfb (vascular endothelial growth factor B): IMP PMID:19369214

Shown not to apply (1):
- Htra1 : no association, ISO PMID:19680273

Further genes annotated to more specific terms (5):
C2 Crp Eln Serpine1 Smo

Identifier: DOID:9001044
Synonyms: Choroidal Neovascularizations; Choroid Neovascularization; Choroid Neovascularizations
Parent terms: is a choroid disease; is a Ocular Neovascularization; is a Neovascularization, Pathologic
Child terms with annotated genes: Choroidal Neovascularization, Experimental (3); Polypoidal Choroidal Vasculopathy (9)
